Organism: Xenopus tropicalis
Source: Gene Ontology annotations
Aspect: biological process
Evidence codes: IBA biological aspect of ancestor; IEA electronic annotation

Genes annotated directly (1):
- cox18 (cytochrome c oxidase assembly factor COX18): acts upstream of or within, IEA

Genes annotated directly: involved in, IBA (5):
rtp3 rtp3d rtp3a.3 rtp3e rtp3b

Further genes annotated to more specific terms (27):
- bcs1l (BCS1 homolog, ubiquinol-cytochrome c reductase complex chaperone)
- camlg (calcium modulating ligand)
- emc10 (ER membrane protein complex subunit 10)
- emc2 (ER membrane protein complex subunit 2)
- emc3 (ER membrane protein complex subunit 3)
- emc4 (ER membrane protein complex subunit 4)
- emc6 (ER membrane protein complex subunit 6)
- emc7 (ER membrane protein complex subunit 7)
- emc8 (ER membrane protein complex subunit 8)
- emc9 (ER membrane protein complex subunit 9)
- get1 (guided entry of tail-anchored proteins factor 1)
- get3 (guided entry of tail-anchored proteins factor 3, ATPase)
- get4 (golgi to ER traffic protein 4)
- maip1 (matrix AAA peptidase interacting protein 1)
- mmgt1 (membrane magnesium transporter 1)
- mtx1 (metaxin 1)
- mtx2 (metaxin 2)
- mtx3 (metaxin 3)
- nomo3 (NODAL modulator 3)
- oxa1l (oxidase (cytochrome c) assembly 1-like)
- samm50 (SAMM50 sorting and assembly machinery component)
- tmem111 (transmembrane protein 111)
- tmem147 (transmembrane protein 147)
- tram1 (translocation associated membrane protein 1)
- tram2 (translocation associated membrane protein 2)
- ubl4a (ubiquitin like 4A)
- wdr83os (WD repeat domain 83 opposite strand)

GO term: protein insertion into membrane
The process that results in the incorporation of a protein into a biological membrane. Incorporation in this context means having some part or covalently attached group that is inserted into the the hydrophobic region of one or both bilayers.
Identifier: GO:0051205
Synonyms: integral membrane protein localization; integral membrane protein positioning; membrane protein localization; membrane protein positioning; protein-membrane insertion
Parent terms: is a establishment of protein localization to membrane; part of intracellular protein localization; part of membrane organization
Child terms with annotated genes: protein insertion into ER membrane (20); protein insertion into mitochondrial membrane (8)
